protein binding (part 32 of 61)
Homo sapiens, Gene Ontology annotations

Binding to a protein.

Identifier: GO:0005515
Synonyms: protein amino acid binding
Parent terms: is a binding
Child terms with annotated genes: SNARE binding (98); opsonin binding (21); complement binding (25); farnesylated protein binding (1); G-protein alpha-subunit binding (31); fibronectin binding (29); p53 binding (71); opsin binding (5); dystroglycan binding (12); signaling receptor binding (1356); calmodulin binding (123); lamin binding (17); profilin binding (12); beta-catenin binding (105); cytoskeletal protein binding (962); transcription factor binding (592); Wnt-protein binding (31); growth factor binding (128); enzyme binding (2112); protein domain specific binding (603); cytokine binding (142); clathrin binding (47); cyclin binding (32); hemoglobin binding (9); GTP-dependent protein binding (24); beta-2-microglobulin binding (11); kininogen binding (2); heat shock protein binding (133); translation initiation factor binding (33); G-protein beta-subunit binding (24); G-protein gamma-subunit binding (2); haptoglobin binding (2); ubiquitin-like protein binding (112); copper-dependent protein binding (2); GTPase activating protein binding (12); apolipoprotein binding (18); very-low-density lipoprotein particle binding (5); inhibin binding (4); nodal binding (6); co-receptor binding (13); histone binding (172); identical protein binding (2226); X11-like protein binding (1); ATP-dependent protein binding (7); SMC family protein binding (1); laminin binding (25); proteoglycan binding (40); angiostatin binding (4); phosphatidylinositol 3-kinase binding (27); insulin binding (5); insulin receptor substrate binding (13); transmembrane transporter binding (148); S100 protein binding (14); alpha-catenin binding (11); gamma-catenin binding (12); dynein light chain binding (9); dynein heavy chain binding (14); dynein intermediate chain binding (37); TRAIL binding (5); SMAD binding (79)
Aspect: molecular function
Further genes annotated only to more specific terms: 1014
Evidence codes: IDA direct assay; IMP mutant phenotype; IPI physical interaction; ISS sequence or structural similarity; TAS traceable author statement

Genes annotated directly, continued:
- TSEN15: enables, IPI with MEI4 PMID:32296183; IPI with HSF2BP PMID:32296183; IPI with LMO2 PMID:32296183; IPI with POLR2G PMID:32296183; 24 more
- GJD2: enables, IPI with GRID2IP PMID:36115835; IPI with MPDZ PMID:36115835; IPI with DLG4 PMID:36115835; IPI with APBA1 PMID:36115835; 16 more
- MAFG: enables, IPI with NFE2L2 PMID:18692475; IPI with BACH1 PMID:20102225; IPI with UniProtKB:P0C746 PMID:20102225; IPI with NFE2L1 PMID:20102225; 28 more
- ZBTB34: enables, IPI with RNF4 PMID:32296183; IPI with PIAS4 PMID:32296183; IPI with BACH2 PMID:32296183; IPI with ZBTB26 PMID:32296183; 3 more
- RNF44: enables, IPI with ARID5A PMID:32296183; IPI with DAZAP2 PMID:32296183; IPI with KRTAP21-2 PMID:32296183; IPI with KRTAP19-5 PMID:32296183; 5 more
- HDC: enables, IPI with DTX2 PMID:25416956
- FZD8: enables, IPI with WNT3A PMID:22682250; IPI with UniProtKB:P98086 PMID:22682250; IPI with GRID2IP PMID:36115835; IPI with MPDZ PMID:36115835; 18 more
- WHR1: enables, IPI with ASB3 PMID:33961781
- NAALADL2: enables, IPI with GPR25 PMID:25416956; IPI with GRM2 PMID:25416956; IPI with LAPTM4B PMID:25416956; IPI with SLC30A3 PMID:25416956; 1 more
- IKZF3: enables, IPI with HRAS PMID:10369681; IPI with BCL2L1 PMID:11714801; IPI with MTA2 PMID:17646674; IPI with FOXP3 PMID:20676092; 221 more
- ZNF69: enables, IPI with KRT31 PMID:25416956; IPI with KATNAL1 PMID:25416956; IPI with FRS3 PMID:32296183; IPI with P4HB PMID:32296183; 8 more
- DAAM1: enables, IPI with UniProtKB:P00523 PMID:16630611; IPI with TRIP10 PMID:16630611; IPI with FNBP1L PMID:16630611; IPI with UniProtKB:Q60838 PMID:18162551; 12 more
- TSEN2: enables, IPI with TSEN54 PMID:25416956; IPI with UniProtKB:A2RRN7 PMID:32296183; IPI with CTAG2 PMID:32296183; IPI with TSEN54 PMID:32296183; 5 more
- TARS2: enables, IPI with TARS3 PMID:32296183; IPI with PLIN3 PMID:32296183; IPI with ARL6IP1 PMID:32296183; IPI with SYPL1 PMID:32296183; 7 more
- KIF3B: enables, IPI with KIFAP3 PMID:16298999; IPI with ARHGEF10 (occurs in centrosome) PMID:19635168; IPI with CLCN5 (occurs in plasma membrane) PMID:19940036; IPI with KIFAP3 PMID:26496610; 5 more
- IYD: enables, IPI with TRIM69 PMID:25416956; IPI with TRIM69 PMID:25910212
- ARR3: enables, IPI with ZNF496 PMID:16189514; IPI with PLK4 PMID:25416956; IPI with ZBTB43 PMID:25416956; IPI with ZNF496 PMID:25416956; 3 more
- UHRF1: enables, IPI with BLTP3A PMID:15361834; IPI with DNMT1 PMID:17673620; IPI with DNMT1 (occurs in nucleus) PMID:17934516; IPI with DNMT1 (occurs in nucleus) PMID:19798101; 5 more
- VRK2: enables, IPI with UniProtKB:P03182 PMID:16963744; IPI with UniProtKB:Q62073 PMID:17709393; IPI with UniProtKB:Q8CF89 PMID:17709393; IPI with UniProtKB:Q9WVI9-2 PMID:18286207; 16 more
- LCP2: enables, IPI with NCK1 PMID:10229072; IPI with VAV1 PMID:10347175; IPI with FYB1 PMID:10570256; IPI with FYB1 PMID:10671560; 58 more
- BBX: enables, IPI with WFS1 PMID:32814053; IPI with HTT PMID:32814053
- ITGAM: enables, IPI with ICAM1 PMID:12208882; IPI with JAM3 PMID:12208882; IPI with THY1 PMID:15004192; IPI with JAM3 PMID:15194813; 39 more
- TMEM121: enables, IPI with POLR1C PMID:32296183; IPI with ZBTB24 PMID:32296183; IPI with NCK2 PMID:32296183; IPI with MUC1 PMID:32296183; 10 more
- DSN1: enables, IPI with MIS12 PMID:15371340; IPI with PMF1 PMID:15502821; IPI with MIS12 PMID:15502821; IPI with KNL1 PMID:17981135; 26 more
- ANKRD52: enables, IPI with PPP6R1 PMID:18186651; IPI with PPP6R1 PMID:24255178; IPI with PPP6R1 PMID:35271311
- TRIM47 (tripartite motif containing 47): enables, IPI with BLMH PMID:32296183; IPI with MRFAP1 PMID:32296183
- ADAR: enables, IPI with EIF2AK2 PMID:18362360; IPI with UPF1 PMID:18362360; IPI with TNPO1 PMID:19124606; IPI with XPO5 PMID:19124606; 8 more
- COL17A1: enables, IPI with DSP PMID:12482924; IPI with ITGB4 PMID:12482924; IPI with DST PMID:12482924; IPI with PLEC PMID:12482924; 6 more
- MED30: enables, IPI with ZFP36 PMID:21784977; IPI with MED28 PMID:24981860; IPI with KRTAP10-9 PMID:25416956; IPI with DOCK8 PMID:25416956; 9 more
- BTBD3: enables, IPI with SUMO1 PMID:32296183; IPI with RNF4 PMID:32296183; IPI with CUL3 PMID:32296183; IPI with CDC37 PMID:32296183; 5 more
- IL2RA: enables, IPI with IL2 PMID:16477002; IPI with IL2 PMID:17032757
- IMPACT (impact RWD domain protein): enables, IPI with PSMB1 PMID:32296183; IPI with SERPINF1 PMID:32296183
- CDC27: enables, IPI with FZR1 PMID:10548110; IPI with NEK2 PMID:16648845; IPI with CDC20 PMID:17443180; IPI with MAD2L1 PMID:17443180; 42 more
- ITGB3: enables, IPI with MYH9 PMID:10822899; IPI with UniProtKB:P01830 PMID:11470407; IPI with ITGAV PMID:11546839; IPI with ITGAV PMID:11884718; 45 more
- TOR1AIP2: enables, IPI with TOR1A PMID:15767459; IPI with TOR1A PMID:23569223; IPI with TOR1A PMID:33961781; IPI with TOR1A PMID:40088780; 3 more
- IQSEC2: enables, IPI with DLG1 PMID:30126976; IPI with UniProtKB:P0DP23 PMID:30842726; IPI with APBA2 PMID:33961781; IPI with UniProtKB:P0DP23 PMID:35271311; 19 more
- KPNA3: enables, IPI with KPNB1 PMID:10523667; IPI with CDKN1B PMID:15057270; IPI with HNRNPC PMID:16189514; IPI with HTT PMID:17500595; 64 more
- CHMP1B: enables, IPI with CHMP1A PMID:14505570; IPI with VPS4A PMID:14505570; IPI with CHMP1A PMID:14519844; IPI with VPS4A PMID:14519844; 32 more
- EFNA2: enables, IPI with EPHA4 PMID:19836338
- C1QTNF4: enables, IPI with L3MBTL3 PMID:32296183; IPI with TEPSIN PMID:32296183; IPI with UBQLN2 PMID:32296183; IPI with UBQLN1 PMID:32296183
- DHRS9: enables, IPI with STX8 PMID:32296183; IPI with GAPDH PMID:32814053; IPI with BDNF PMID:32814053
- VSTM1: enables, IPI with PLPP2 PMID:32296183; IPI with COQ9 PMID:32296183; IPI with GJB5 PMID:32296183; IPI with CLDN7 PMID:32296183; 23 more
- IL10RB: enables, IPI with IFNLR1 PMID:12483210; IPI with IL10 PMID:12513909; IPI with IL22 PMID:12513909; IPI with IL22RA1 PMID:15120653; 3 more
- YBEY: enables, IPI with BCAT2 PMID:28514442; IPI with BCAT2 PMID:33961781; IPI with BCAT2 PMID:40205054
- SMARCA1: enables, IPI with RBBP4 PMID:14609955; IPI with BPTF PMID:14609955; IPI with BPTF PMID:15640247; IPI with CECR2 PMID:15640247; 5 more
- ZNF439: enables, IPI with MDFI PMID:16189514; IPI with MTUS2 PMID:21516116; IPI with MDFI PMID:21516116; IPI with GMNN PMID:25416956; 25 more
- TNS1: enables, IPI with DLC1 PMID:17190795; IPI with MET PMID:24728074; IPI with AR PMID:24728074; IPI with KIT PMID:24728074
- GLRX: enables, IPI with ATP7B PMID:16884690; IPI with ATP7A PMID:16884690; IPI with TRIM62 PMID:32296183
- NR1D1: enables, IPI with ZNHIT1 PMID:17892483; IPI with HUWE1 PMID:20534529; IPI with NCOR1 PMID:20581824; IPI with UniProtKB:Q99J31 PMID:21874017; 10 more
- UBN1: enables, IPI with TJP3 PMID:18823282; IPI with TJP1 PMID:18823282; IPI with TJP2 PMID:18823282; IPI with HIRA PMID:19029251; 1 more
- APOO: enables, IPI with IMMT PMID:25764979; IPI with MICOS10 PMID:25764979; IPI with APOOL PMID:25764979
- LTBP3: enables, IPI with EFEMP2 PMID:27339457
- WFDC13: enables, IPI with SGTA PMID:32296183; IPI with UniProtKB:Q6FHY5 PMID:32296183
- UBR5: enables, IPI with PGR PMID:12011095; IPI with KPNA1 PMID:12011095; IPI with CIB1 PMID:12011095; IPI with PAIP2 PMID:16601676; 5 more
- PF4V1: enables, IPI with CCL21 PMID:28381538; IPI with CXCL11 PMID:28381538; IPI with CCL25 PMID:28381538; IPI with XCL1 PMID:28381538; 1 more
- ZNF581: enables, IPI with TRIM23 PMID:16189514; IPI with RBPMS PMID:16189514; IPI with MDFI PMID:16189514; IPI with KRTAP4-12 PMID:16189514; 112 more
- SNAP29: enables, IPI with LURAP1 PMID:16189514; IPI with RASSF7 PMID:21988832; IPI with STX17 PMID:23217709; IPI with VAMP8 PMID:23217709; 58 more
- HSPA12B: enables, IPI with KRT31 PMID:25416956; IPI with KRT40 PMID:25416956; IPI with NOTCH2NLA PMID:25416956; IPI with CYSRT1 PMID:32296183; 9 more
- KCNE4: enables, IPI with KCNQ1 PMID:19687231; IPI with KCNQ1 PMID:20533308; IPI with GET3 PMID:32296183; IPI with CAMLG PMID:32296183; 1 more
- PLPP3: enables, IPI with CTNND1 (occurs in plasma membrane) PMID:20123964
- RBM8A: enables, IPI with MAGOH (occurs in exon-exon junction complex) PMID:10662555; IPI with UPF3B PMID:11546873; IPI with UPF3A PMID:11546873; IPI with UPF3B PMID:11546874; 45 more
- OLIG3: enables, IPI with TLE5 PMID:25416956; IPI with TRAF1 PMID:25416956; IPI with BYSL PMID:25416956; IPI with MDFI PMID:25416956; 29 more
- PDE2A: enables, IPI with AIP (occurs in cytoplasm) PMID:17329248
- ITM2A (integral membrane protein 2A): enables, IPI with APP PMID:15983050; IPI with MEOX2 PMID:25416956; IPI with CLDN7 PMID:32296183; IPI with FCGR1A PMID:32296183; 4 more
- CCR1: enables, IPI with CREB3 PMID:15001559; IPI with PLP2 PMID:15474493; IPI with PLP2 (occurs in plasma membrane) PMID:15474493; IPI with CCL5 PMID:28381538; 3 more
- ESR1: enables, IPI with PHB2 PMID:10359819; IPI with SP3 (occurs in nucleus) PMID:10816575; IPI with UniProtKB:Q9JLI4 PMID:10866662; IPI with UniProtKB:P00523 PMID:11032808; 134 more
- URM1: enables, IPI with CTU1 PMID:19017811; IPI with MOCS3 PMID:21209336; IPI with CSE1L PMID:21209336; IPI with CTU1 PMID:21209336; 1 more
- PIP5K1A: enables, IPI with DGKZ PMID:15157668; IPI with TUT1 PMID:18288197; IPI with RAC1 PMID:20660631; IPI with KRAS PMID:30194290; 1 more
- TMEM231: enables, IPI with KRT31 PMID:25416956; IPI with KRT40 PMID:25416956; IPI with NOTCH2NLA PMID:25416956; IPI with TMEM107 PMID:26595381
- CXCL17: enables, IPI with PF4 PMID:28381538; IPI with CCL5 PMID:28381538; IPI with CXCL12 PMID:28381538
- SLC13A4: enables, IPI with UniProtKB:A5PKU2 PMID:32296183; IPI with ACKR2 PMID:32296183; IPI with CD79A PMID:32296183; IPI with IGFBP5 PMID:32296183; 21 more
- PCYOX1: enables, IPI with HOXA1 PMID:32296183; IPI with GJB3 PMID:33961781; IPI with ENTPD4 PMID:33961781
- TRIM54: enables, IPI with UniProtKB:A0A0C4DG38 PMID:25416956; IPI with UniProtKB:A8K2R3 PMID:25416956; IPI with CENPX PMID:25416956; IPI with SDCBP PMID:25416956; 234 more
- RNASE2: enables, IPI with DLG2 PMID:32296183
- ANKRD54: enables, IPI with TULP3 PMID:25416956; IPI with TULP3 PMID:28514442; IPI with TULP3 PMID:31515488; IPI with TULP3 PMID:32296183; 3 more
- KCND3: enables, IPI with KCNIP2, KCNIP1 PMID:14980207; IPI with KCNIP1 PMID:14980207; IPI with KCNIP1 PMID:17187064; IPI with KCNIP2 PMID:21493962
- RUMY1 (regulator of UNG2 and MKLN1 interacting yippee protein 1): enables, IPI with MPPED2 PMID:25416956; IPI with NTAQ1 PMID:32296183
- LONRF1: enables, IPI with UBE2L6 PMID:19549727; IPI with UBE2L6 PMID:25416956; IPI with CRX PMID:25416956; IPI with SPRY2 PMID:25416956; 100 more
- RPS25: enables, IPI with PHF6 PMID:22720776; IPI with UniProtKB:P19712-PRO_0000038050 PMID:24965446; IPI with THAP1 PMID:25416956; IPI with ZBTB14 PMID:32296183; 4 more
- COG7: enables, IPI with COG4 PMID:15047703; IPI with COG5 PMID:15047703; IPI with UniProtKB:Q62991 PMID:19536132; IPI with COG4 PMID:19536132; 10 more
- SERPINH1: enables, IPI with SUV39H1 PMID:32814053; IPI with KLK8 PMID:32814053; IPI with IDH1 PMID:32814053; IPI with ITGAV PMID:32814053; 29 more
- POMGNT1: enables, IPI with FKTN PMID:17034757; IPI with FKTN (occurs in endoplasmic reticulum; occurs in Golgi apparatus) PMID:17034757; IPI with LNX1 PMID:25416956; IPI with RXYLT1 PMID:28514442; 9 more
- PHF21B: enables, IPI with BANP PMID:26871637; IPI with RCOR3 PMID:26871637
- GGT1: enables, IPI with KCNMA1 PMID:15528406; IPI with PRKCA PMID:32814053; IPI with YWHAG PMID:32814053; IPI with SETDB1 PMID:32814053; 3 more
- CCND3: enables, IPI with CDK4 PMID:11896535; IPI with CDK4 PMID:14641107; IPI with UniProtKB:Q5VK71 PMID:14641107; IPI with CDK4 PMID:15232106; 72 more
- HSD3B7: enables, IPI with SPRY2 PMID:25416956; IPI with KRTAP10-7 PMID:25416956; IPI with KRTAP10-8 PMID:25416956; IPI with KRTAP10-9 PMID:25416956; 46 more
- PSENEN: enables, IPI with PSEN1 PMID:15322109; IPI with NCSTN PMID:15322109; IPI with TMED10 PMID:16641999; IPI with NCSTN PMID:16641999; 10 more
- PDCD2L: enables, IPI with ITGB1BP2 PMID:25036637; IPI with ITGB1BP2 PMID:28514442; IPI with ITGB1BP2 PMID:33961781; IPI with BRAF PMID:35512704
- ACER2: enables, IPI with MPP1 PMID:32296183
- MC1R: enables, IPI with MRAP PMID:19329486; IPI with MRAP2 PMID:19329486; IPI with POMC PMID:19743876; IPI with OPN3 PMID:31097585; 1 more
- ATAD5: enables, IPI with BRD4 PMID:21555454; IPI with RFC4 PMID:23277426
- C4orf46: enables, IPI with TFPT PMID:25416956; IPI with CDR2 PMID:25416956; IPI with KXD1 PMID:25416956; IPI with CDR2 PMID:28514442; 10 more
- PSMD12: enables, IPI with PSMD4 PMID:16990800; IPI with ERCC6 PMID:26030138; IPI with PSMD4 PMID:28514442; IPI with PSMD4 PMID:33961781; 1 more
- MYBL2: enables, IPI with LIN9 PMID:17159899; IPI with LIN9 PMID:17531812; IPI with LIN54 PMID:17531812; IPI with LIN54 PMID:19725879; 2 more
- WDR75: enables, IPI with PLEK PMID:28514442; IPI with PLEK PMID:33961781
- ATXN3: enables, IPI with VCP PMID:16525503; IPI with VCP (occurs in nuclear inclusion body) PMID:16525503; IPI with RAD23A PMID:16713569; IPI with EWSR1 PMID:16713569; 114 more
- GALNT12: enables, IPI with HPX PMID:28514442; IPI with HPX PMID:33961781
- SAP30: enables, IPI with HCFC1 PMID:12670868; IPI with SAP30BP PMID:15496587; IPI with BAG3 PMID:32814053; IPI with ELAVL4 PMID:32814053; 13 more
- TRAPPC11: enables, IPI with TRAPPC3, TRAPPC2, TRAPPC10, TRAPPC12 PMID:21525244; IPI with TRAPPC3, TRAPPC2, TRAPPC12, TRAPPC2L PMID:21525244; IPI with TRAPPC2, TRAPPC10, TRAPPC12, TRAPPC9 PMID:21525244; IPI with TRAPPC10, TRAPPC12 PMID:21525244; 2 more
- ZNF607: enables, IPI with MDFI PMID:16189514; IPI with MTUS2 PMID:25416956; IPI with MDFI PMID:25416956; IPI with SPRED1 PMID:32814053
- AP1M2: enables, IPI with AP2B1 PMID:16189514; IPI with AP2B1 PMID:25416956; IPI with AP2B1 PMID:33961781
- ASCL4: enables, IPI with TCF4 PMID:25416956; IPI with TCF12 PMID:25416956; IPI with MBD3 PMID:32296183; IPI with TCF4 PMID:32296183; 44 more
- SLC22A4: enables, IPI with NHERF1 PMID:15523054; IPI with NHERF2 PMID:15523054; IPI with NHERF4 PMID:15523054
- MRS2: enables, IPI with LHX4 PMID:32296183
- ZKSCAN7: enables, IPI with SCAND1 PMID:16189514; IPI with ZSCAN12 PMID:25416956; IPI with SCAND1 PMID:25416956; IPI with ZKSCAN4 PMID:25416956; 12 more
- HHEX: enables, IPI with PML PMID:10597310; IPI with PSMA3 PMID:12826010; IPI with CSNK2B PMID:19324893; IPI with SOX13 PMID:20028982; 28 more
- PNMA2: enables, IPI with NCK1 PMID:17474147; IPI with RNF8 PMID:21516116; IPI with ZNF417 PMID:21516116; IPI with ENKD1 PMID:21516116; 49 more
- SAV1: enables, IPI with STK4 PMID:16930133; IPI with STK3 PMID:16930133; IPI with STK4 PMID:17517604; IPI with WTIP PMID:20303269; 24 more
- ACACA: enables, IPI with BRCA1 PMID:16326698; IPI with UniProtKB:Q8K4K2 PMID:16794074; IPI with AKR1B10 (occurs in cytoplasm) PMID:18056116; IPI with SIRT1 PMID:19343720; 7 more
- MEX3B: enables, IPI with YWHAE PMID:36931259
- N4BP3: enables, IPI with RNF41 PMID:26496610; IPI with SDCBP PMID:32296183; IPI with CTDSP2 PMID:32296183; IPI with PRR35 PMID:32296183; 12 more
- SLN: enables, IPI with SYNE4 PMID:25416956; IPI with KASH5 PMID:25416956; IPI with TMEM79 PMID:25416956; IPI with ATP2A2 PMID:28890335; 2 more
- CA8: enables, IPI with TBX3 PMID:25416956; IPI with CRX PMID:25416956; IPI with LNX1 PMID:25416956; IPI with SPDL1 PMID:25416956; 18 more
- MYO5A (myosin VA): enables, IPI with MLPH PMID:11980908
- HINFP (histone H4 transcription factor): enables, IPI with MBD2 PMID:11553631; IPI with NPAT PMID:15988025; IPI with UniProtKB:A8CG34 PMID:17577209; IPI with MIF4GD PMID:17577209; 26 more
- PAPSS2: enables, IPI with HSF2BP PMID:32296183; IPI with CEP19 PMID:32296183; IPI with OPTN PMID:32814053; IPI with PAPSS1 PMID:33961781
- RCC2: enables, IPI with CTTN PMID:22282019; IPI with UniProtKB:Q60598 PMID:22282019; IPI with IQGAP1 PMID:25074804; IPI with DOCK11 PMID:25074804; 2 more
- ARHGEF9: enables, IPI with VEZF1 PMID:32296183; IPI with TSGA10IP PMID:32296183; IPI with ZNF410 PMID:32296183; IPI with FAM90A1 PMID:32296183; 6 more
- WDR25: enables, IPI with TRIM23 PMID:25416956; IPI with KRT31 PMID:25416956; IPI with KRT40 PMID:25416956; IPI with NOTCH2NLA PMID:25416956; 28 more
- ZMYND12 (zinc finger MYND-type containing 12): enables, IPI with VPS37C PMID:32296183; IPI with MSGN1 PMID:32296183; IPI with PRR5-ARHGAP8 PMID:32296183; IPI with BMAL1 PMID:32296183; 77 more
- KBTBD6: enables, IPI with GABARAP PMID:20562859; IPI with GABARAPL2 PMID:20562859; IPI with KBTBD7 PMID:20562859; IPI with MAP1LC3C PMID:20562859; 19 more
- GATA2: enables, IPI with PML PMID:10938104; IPI with ADH1A PMID:16153155; IPI with SPI1 PMID:18250304; IPI with CREBBP PMID:18250304; 45 more
- ZNF383: enables, IPI with NOL4 PMID:32296183; IPI with TLE5 PMID:32296183; IPI with ZNF572 PMID:32296183; IPI with ZIM2 PMID:32296183; 1 more
- CABP7 (calcium binding protein 7): enables, IPI with MTIF3 PMID:32296183
- AIPL1: enables, IPI with NUB1 PMID:12374762; IPI with TINF2 PMID:21044950; IPI with LBX1 PMID:32296183; IPI with SMAP1 PMID:32296183; 2 more
- HNRNPC: enables, IPI with HNRNPA1 (occurs in nucleus) PMID:11546873; IPI with ACTB PMID:11687588; IPI with DHX9 PMID:11687588; IPI with DDX21 (occurs in nucleus; occurs in DNA topoisomerase type II (double strand cut, ATP-hydrolyzing) complex) PMID:15034300; 81 more
- NCKAP1: enables, IPI with ABI1 PMID:11418237; IPI with CYFIP1 PMID:15294869; IPI with CYFIP1 PMID:15296760; IPI with CYFIP1 PMID:19363480; 10 more
- RORC: enables, IPI with FOXP3 PMID:18368049; IPI with NCOA1 PMID:20203100; IPI with UniProtKB:P97784 PMID:22170608; IPI with UniProtKB:O08785 PMID:23555304; 2 more
- PRRG1: enables, IPI with UQCRH PMID:32296183
- JMY: enables, IPI with TP53 PMID:10518217; IPI with MDM2 PMID:17170761; IPI with CCDC136 PMID:25416956; IPI with UniProtKB:Q99LG4 PMID:30420355; 5 more
- TRAIP: enables, IPI with NCK1 PMID:17474147; IPI with MAPRE2 PMID:25416956; IPI with PCNA PMID:26711499; IPI with PCNA PMID:27462463; 9 more
- ADCK5: enables, IPI with NOTCH2NLA PMID:25416956; IPI with NOTCH2NLA PMID:31515488
- RFX1: enables, IPI with ADD1 PMID:16289097; IPI with FOXN2 PMID:25609649; IPI with FOXN2 PMID:28514442; IPI with FOXN2 PMID:33961781
- NCK1: enables, IPI with EGFR PMID:10026169; IPI with SOS1 PMID:10026169; IPI with PAK1 PMID:10026169; IPI with PKN2 PMID:10026169; 171 more
- SCYL1: enables, IPI with UniProtKB:A0A0S2Z4M1 PMID:26871637; IPI with AXIN1 PMID:26871637; IPI with DDX6 PMID:32296183; IPI with PIN1 PMID:32296183; 6 more
- TAGLN: enables, IPI with TINF2 PMID:21044950; IPI with IGF1R PMID:22245152; IPI with GORASP2 PMID:32296183
- DOLK: enables, IPI with EDA PMID:25416956; IPI with KCNA3 PMID:26871637; IPI with KCNA6 PMID:28514442; IPI with LRRC4C PMID:28514442; 21 more
- SLC18A2: enables, IPI with CXCR2 PMID:32296183; IPI with SLC7A1 PMID:32296183; IPI with NKG7 PMID:32296183; IPI with SLC61A1 PMID:32296183; 6 more
- LSM3: enables, IPI with LSM2 PMID:14667819; IPI with LSM1 PMID:15231747; IPI with LSM8 PMID:15231747; IPI with LSM6 PMID:15231747; 66 more
- USP24: enables, IPI with HTT PMID:32814053
- CALML5 (calmodulin like 5): enables, IPI with LRRN3 PMID:28514442; IPI with LRRN3 PMID:33961781
- FBXL2 (F-box and leucine rich repeat protein 2): enables, IPI with UniProtKB:P26664 PMID:15893726; IPI with HACD3 PMID:18160438; IPI with SKP1 PMID:19159283; IPI with HSP90AB1 PMID:22939624; 9 more
- R3HDM2: enables, IPI with SPRY1 PMID:25416956; IPI with KRTAP10-8 PMID:25416956; IPI with REL PMID:25416956; IPI with C1orf94 PMID:25416956; 20 more
- SACK1B: enables, IPI with CSNK1A1 (occurs in perinuclear region of cytoplasm; occurs in membrane) PMID:23455922; IPI with CSNK1A1 (occurs in perinuclear region of cytoplasm; occurs in membrane) PMID:29789297; IPI with CSNK1A1 (occurs in perinuclear region of cytoplasm; occurs in membrane) PMID:32707033; IPI with CSNK1A1 (occurs in perinuclear region of cytoplasm; occurs in membrane) PMID:35271311
- DNAJB13: enables, IPI with PLK4 PMID:32296183; IPI with TOM1L1 PMID:32296183; IPI with UniProtKB:Q4G0R1 PMID:32296183; IPI with MSS51 PMID:32296183; 8 more
- ZNF837: enables, IPI with FSD2 PMID:32296183; IPI with GOLGA6L9 PMID:32296183; IPI with CYSRT1 PMID:32296183; IPI with ZBTB24 PMID:32296183; 73 more
- LKAAEAR1: enables, IPI with KRT27 PMID:32296183
- NFAT5: enables, IPI with PTPN6 PMID:20351292; IPI with DDX5 PMID:22266867; IPI with DDX17 PMID:22266867; IPI with NFE2L2 PMID:32911434
- LTK: enables, IPI with ALKAL1 PMID:26418745; IPI with PIK3R1 PMID:35384245; IPI with EPHA2 PMID:35384245; IPI with PIK3R1 PMID:9223670
- BEND2: enables, IPI with ZMYM6 PMID:32296183; IPI with LHX2 PMID:32296183; IPI with PRR20D PMID:32296183; IPI with SF3A2 PMID:32296183; 1 more
- LTN1 (listerin E3 ubiquitin protein ligase 1): enables, IPI with TIRAP PMID:21903422; IPI with STING1 PMID:21903422; IPI with IRF7 PMID:21903422
- ARHGEF15 (Rho guanine nucleotide exchange factor 15): enables, IPI with EPHA4 PMID:12775584; IPI with PIN1 PMID:25416956; IPI with LASP1 PMID:25416956; IPI with CEP55 PMID:25416956; 4 more
- SAMD1: enables, IPI with KDM1A, L3MBTL3 PMID:33980486
- PEX11G: enables, IPI with PEX11A PMID:20826455; IPI with PEX11B PMID:20826455; IPI with FIS1 PMID:20826455; IPI with KCNJ6 PMID:32296183; 4 more
- EREG: enables, IPI with EGFR PMID:28988771; IPI with CXCL9 PMID:32296183; IPI with MS4A13 PMID:32296183; IPI with OLFM4 PMID:32296183; 3 more
- CERKL: enables, IPI with PPM1A PMID:33961781; IPI with PPM1A PMID:40205054
- FOXO4: enables, IPI with SMAD4 PMID:15084259; IPI with SIRT1 PMID:15126506; IPI with YWHAZ PMID:16114898; IPI with SFN PMID:25416956; 3 more
- CHP2: enables, IPI with SLC9A1 PMID:16710297; IPI with SLC9A1 PMID:21392185; IPI with SLC9A1 PMID:31912575; IPI with MDFI PMID:32296183; 1 more
- DHX33: enables, IPI with USP36 PMID:19615732; IPI with NLRP3 PMID:23871209; IPI with DDX3X, EIF3H, EIF3G PMID:26100019; IPI with DHX33 PMID:26100019; 3 more
- GPM6B: enables, IPI with STX1A PMID:32296183; IPI with ERGIC3 PMID:32296183
- CCDC81: enables, IPI with SCIMP PMID:21930792
- AKAP10: enables, IPI with UniProtKB:P00514 PMID:20159461; IPI with GRID2IP PMID:36115835; IPI with MPDZ PMID:36115835; IPI with DLG4 PMID:36115835; 19 more
- KRT80: enables, IPI with KRT15 PMID:25416956; IPI with KRT20 PMID:25416956; IPI with MEOX2 PMID:25416956; IPI with KRT34 PMID:32296183; 18 more
- GATA5: enables, IPI with CYSRT1 PMID:32296183; IPI with PLA2G10 PMID:32296183; IPI with PPARG PMID:32296183; IPI with HPCAL1 PMID:32296183; 3 more
- TTC4: enables, IPI with HSP90AB1 PMID:18320024; IPI with HSPA8 PMID:18320024; IPI with CDC6 PMID:18320024; IPI with HSP90AB1 PMID:25036637; 7 more
- IPO11: enables, IPI with EIF4A2 PMID:25416956; IPI with C1orf94 PMID:25416956; IPI with KRT76 PMID:32296183; IPI with BSG PMID:33961781; 2 more
- CAMLG: enables, IPI with IER3 PMID:15451437; IPI with UniProtKB:E9PZ36 PMID:16243292; IPI with PKHD1 PMID:16243292; IPI with UniProtKB:Q7T6S2 PMID:22046132; 26 more
- PAGR1: enables, IPI with PAXIP1 (occurs in nucleus) PMID:17178841; IPI with UniProtKB:Q6NZQ4 (occurs in nucleus) PMID:17500065; IPI with PAXIP1 (occurs in nucleus) PMID:17500065; IPI with ESR1 PMID:19039327; 5 more
- KCNE3: enables, IPI with KCNQ1 PMID:20533308
- HIF3A: enables, IPI with HIF1A PMID:16126907
- CLN5: enables, IPI with TPP1 PMID:12134079; IPI with CLN3 PMID:12134079; IPI with CLN3 PMID:14699076; IPI with RAB5A PMID:22431521; 8 more
- CYP1A1: enables, IPI with CMTM5 PMID:25416956; IPI with CMTM5 PMID:25910212
- CA4: enables, IPI with SLC4A4 PMID:15563508
- NUP210: enables, IPI with NOCT PMID:28514442; IPI with DISC1 PMID:29961565; IPI with NOCT PMID:33961781
- PPP1R1C: enables, IPI with TNPO3 PMID:32296183
- HHIPL2: enables, IPI with ALOX5 PMID:25416956; IPI with ALOX5 PMID:25910212
- GKN2: enables, IPI with FAM209A PMID:32296183; IPI with TMEM237 PMID:32296183
- NR2C2AP: enables, IPI with NR2C2 PMID:12486131; IPI with NR2C2 (occurs in nuclear membrane) PMID:12486131; IPI with SLC16A3 PMID:25416956; IPI with TCF4 PMID:25416956; 6 more
- PTPN9: enables, IPI with GHR PMID:12907755; IPI with NSF PMID:15322554; IPI with RTN3 PMID:16189514; IPI with AGTRAP PMID:21516116; 47 more
- CISD2: enables, IPI with BCL2 PMID:20010695; IPI with BCL2L1 PMID:20010695; IPI with ITPR1 PMID:20010695; IPI with SMIM1 PMID:32296183; 60 more
- IP6K2: enables, IPI with HSP90AA1 PMID:18195352; IPI with TP53 PMID:21078964; IPI with LNX2 PMID:21516116; IPI with TTI1 (has input TTI1) PMID:24657168; 8 more
- NPAS3: enables, IPI with ARNT2 PMID:24722188; IPI with ARNT2 PMID:33961781
- XIRP2 (xin actin binding repeat containing 2): enables, IPI with NEBL PMID:23985323; IPI with NEB PMID:23985323
- NSRP1: enables, IPI with SRSF2 PMID:21296756; IPI with SRSF1 PMID:21296756; IPI with SRPK2 PMID:23602568; IPI with SRPK2 PMID:35271311
- NAA11: enables, IPI with NAA15 PMID:16638120; IPI with NAA16 PMID:19480662; IPI with ZBTB14 PMID:32296183; IPI with TOM1 PMID:32296183; 12 more
- HSH2D: enables, IPI with KIT PMID:24728074; IPI with TSG101 PMID:32296183
- CCDC86: enables, IPI with UniProtKB:P27958-PRO_0000037576 PMID:15607035
- MAT2B: enables, IPI with MAT2A PMID:25075345; IPI with KPNA3 PMID:25416956; IPI with KPNA4 PMID:25416956; IPI with TRIM27 PMID:25416956; 9 more
- WDR44 (WD repeat domain 44): enables, IPI with RAB11B PMID:31204173; IPI with ARHGAP10 PMID:32344433; IPI with VAPB PMID:32344433; IPI with VAPA PMID:32344433; 2 more
- CDC16: enables, IPI with CDC26 PMID:19668213; IPI with CDC26 PMID:20360068; IPI with CDC26 PMID:21988832; IPI with CDC26 PMID:25416956; 8 more
- SFMBT1: enables, IPI with PHC2 PMID:16189514; IPI with H3-4 PMID:17599839; IPI with KDM1A PMID:23592795; IPI with RCOR1 PMID:23592795; 7 more
- TBX18: enables, IPI with TLE3 PMID:26235987; IPI with SIX1 PMID:26235987; IPI with TRAF1 PMID:32296183; IPI with PLEKHG4 PMID:32296183; 2 more
- ISOC2: enables, IPI with CDKN2A PMID:17658461
- STX4 (syntaxin 4): enables, IPI with VAMP3 PMID:12130530; IPI with VAMP2 PMID:12855681; IPI with STXBP4 PMID:12855681; IPI with STXBP3 PMID:15576373; 88 more
- ANAPC13: enables, IPI with CDC23 PMID:20360068; IPI with CDC23 PMID:26496610; IPI with CDC23 PMID:28514442; IPI with CDC23 PMID:32296183; 3 more
- TSPAN31: enables, IPI with TSPAN2 PMID:32296183; IPI with BMP10 PMID:32296183; IPI with CYP4F2 PMID:32296183; IPI with CMTM5 PMID:32296183; 2 more
- H2AP: enables, IPI with HTT PMID:23275563; IPI with MYOG PMID:25416956; IPI with CEP44 PMID:25416956; IPI with MAGEB4 PMID:32296183; 19 more
- MRPL32: enables, IPI with PRDM14 PMID:32296183
- DRD4: enables, IPI with KCNJ5 PMID:12297500; IPI with KCNJ3 PMID:12297500; IPI with KCNJ9 PMID:12297500; IPI with APP PMID:32814053; 4 more
- GLRA3: enables, IPI with KCTD2 PMID:28514442; IPI with KCTD2 PMID:33961781
- PLA2G2F: enables, IPI with VENTX PMID:32296183; IPI with NBL1 PMID:32296183
- CCDC89: enables, IPI with TSFM PMID:32296183; IPI with PIK3R3 PMID:32296183; IPI with LRRC45 PMID:32296183; IPI with FAM50B PMID:32296183; 1 more
- MYC: enables, IPI with NMI PMID:10597290; IPI with UniProtKB:P52164 PMID:11891322; IPI with YAF2 PMID:12706874; IPI with FBXW7 PMID:15103331; 123 more
- C2orf42: enables, IPI with ALAS1 PMID:25416956; IPI with TLX3 PMID:32296183; IPI with PRKAB2 PMID:32296183; IPI with PPP1R13B PMID:32296183
- ZNF207: enables, IPI with BUB3 PMID:21988832; IPI with BUB3 PMID:22365833; IPI with BUB3 PMID:24462186; IPI with BUB3 PMID:24462187; 1 more
- ATL1: enables, IPI with SPAST PMID:16815977; IPI with UniProtKB:Q60870 PMID:19665976; IPI with UniProtKB:Q9ES97 PMID:19665976; IPI with UniProtKB:Q9ES97-3 (occurs in endoplasmic reticulum) PMID:19665976; 24 more
- TRIM14: enables, IPI with GOLGA6L9 PMID:32296183; IPI with POLR1C PMID:32296183; IPI with PRKAB2 PMID:32296183; IPI with RAD51D PMID:32296183; 28 more
- SNAI2: enables, IPI with SAT1 PMID:25416956; IPI with TRIM23 PMID:25416956; IPI with ZNF76 PMID:32296183; IPI with CSNK2A1 PMID:32296183; 1 more
- PODXL: enables, IPI with IQGAP1 (occurs in plasma membrane) PMID:22662192; IPI with SGTB PMID:32296183; IPI with UBQLN2 PMID:32296183; IPI with NHERF2 PMID:33961781; 27 more
- SUCLG2: enables, IPI with HSCB (occurs in intracellular organelle) PMID:24606901; IPI with HSCB (occurs in intracellular organelle) PMID:28380382; IPI with SUCLG1 PMID:28514442; IPI with SUCLG1 PMID:32627745; 1 more
- SAC3D1: enables, IPI with SEM1 PMID:16239144
- SPARCL1: enables, IPI with MYOC PMID:20926826
- ZNF2: enables, IPI with KRTAP10-7 PMID:25416956; IPI with TSGA10 PMID:25416956; IPI with SPANXN2 PMID:32296183; IPI with TRIM41 PMID:32296183; 2 more
- TUBG1: enables, IPI with MARK4 (occurs in tubulin complex) PMID:14594945; IPI with MARK4 (occurs in tubulin complex) PMID:14676191; IPI with BRCA2 PMID:17286961; IPI with CDK5RAP2 PMID:17959831; 17 more
- RICTOR: enables, IPI with MTOR PMID:15467718; IPI with SFN PMID:15778465; IPI with MTOR (occurs in cytoskeleton) PMID:17461779; IPI with YWHAE PMID:17461779; 41 more
- TBX1: enables, IPI with RIPPLY3 PMID:30241482; IPI with RIPPLY3 PMID:33961781
- CLNK: enables, IPI with EGFR PMID:16273093; IPI with ERBB2 PMID:16273093; IPI with LBR PMID:26009488; IPI with AGO2 PMID:26009488
- GPN1: enables, IPI with POLR2D, POLR2A, POLR2G, GPN3 PMID:21768307; IPI with RPAP2 PMID:24981860; IPI with GPN3 (occurs in nucleus; occurs in cytoplasm) PMID:25241168; IPI with GPN2 PMID:28514442; 9 more
- NPR2: enables, IPI with NPR2, NPPC PMID:16870210
- CNGB1: enables, IPI with ANK3 PMID:19299621; IPI with UniProtKB:Q5ICW4 PMID:20890309
- FOXD4: enables, IPI with KRTAP12-2 PMID:32296183; IPI with KRTAP10-6 PMID:32296183; IPI with MDFI PMID:32296183; IPI with AKAP8L PMID:32296183
- KRTAP3-3: enables, IPI with OTX1 PMID:25416956; IPI with LCE3C PMID:25416956; IPI with NUFIP2 PMID:25416956; IPI with UniProtKB:A2BDE7 PMID:32296183; 70 more
- RGMA: enables, IPI with TERF2IP PMID:21044950; IPI with HFE PMID:22728873; IPI with BMP2 PMID:25938661; IPI with UniProtKB:Q05BL1 PMID:32296183
- SV2C: enables, IPI with UniProtKB:P0DPI0 PMID:24240280
- H2AB2: enables, IPI with MESD PMID:32296183; IPI with H2BC13 PMID:32296183; IPI with UniProtKB:U3KQK0 PMID:32296183
- NDUFB5: enables, IPI with SCAND1 PMID:32296183
- APC2: enables, IPI with MAPRE1 PMID:10644998; IPI with MAPRE3 PMID:10644998; IPI with TP53BP2 PMID:10646860
- UHMK1: enables, IPI with CDKN1B PMID:12093740; IPI with SF1 PMID:26420826; IPI with LMO1 PMID:32296183; IPI with RGS8 PMID:32296183; 4 more
- KRT28: enables, IPI with UniProtKB:A0A1B0GWI1 PMID:32296183; IPI with KRT86 PMID:32296183; IPI with KRT6A PMID:32296183; IPI with KRT6B PMID:32296183; 13 more
- ZP1: enables, IPI with ZP3 PMID:28886344
- CXorf38: enables, IPI with PAX6 PMID:32296183; IPI with PAX5 PMID:32296183; IPI with NFYC PMID:32296183; IPI with UniProtKB:Q6FHY5 PMID:32296183; 11 more
- EPDR1: enables, IPI with KRT34 PMID:32296183; IPI with IGFBP6 PMID:32296183; IPI with HOXA1 PMID:32296183; IPI with KRTAP10-8 PMID:32296183; 8 more
